GO term: actin filament-based movement
Species: Bos taurus
Database: Gene Ontology annotations
Description: Movement of organelles or other particles along actin filaments, or sliding of actin filaments past each other, mediated by motor proteins.
Identifier: GO:0030048
Parent terms: is a actin filament-based process
Child terms with annotated genes: vesicle transport along actin filament (2); nuclear migration along microfilament (1); actin-mediated cell contraction (24)
Aspect: biological process
Evidence codes: IBA biological aspect of ancestor; IEA electronic annotation

Genes annotated directly (4):
- MYO5A (myosin VA): involved in, IEA
- MYO7A (myosin VIIA): involved in, IBA; IEA
- MYO9B (myosin IXB): involved in, IBA; IEA
- MYH9 (myosin heavy chain 9): involved in, IEA

Genes annotated directly: involved in, IBA (4):
MYO1A, MYO6, MYO1D, MYO1C

Further genes annotated to more specific terms (26):
- ACTC1 (actin alpha cardiac muscle 1)
- ANK2 (ankyrin 2)
- CACNA2D1 (calcium voltage-gated channel auxiliary subunit alpha2delta 1)
- EMP2 (epithelial membrane protein 2)
- EPDR1 (ependymin related 1)
- FNBP1L (formin binding protein 1 like)
- GSN (gelsolin)
- KCNA5 (potassium voltage-gated channel subfamily A member 5)
- KCNH2 (potassium voltage-gated channel subfamily H member 2)
- KCNJ2 (potassium inwardly rectifying channel subfamily J member 2)
- KCNJ5 (potassium inwardly rectifying channel subfamily J member 5)
- KCNQ1 (potassium voltage-gated channel subfamily Q member 1)
- LUZP1 (leucine zipper protein 1)
- MYH7 (myosin heavy chain 7)
- PIK3CA (phosphatidylinositol-4,5-bisphosphate 3-kinase catalytic subunit alpha)
- RYR2 (ryanodine receptor 2)
- SCN11A (sodium voltage-gated channel alpha subunit 11)
- SCN1A (sodium voltage-gated channel alpha subunit 1)
- SCN1B (sodium voltage-gated channel beta subunit 1)
- SCN2B (sodium voltage-gated channel beta subunit 2)
- SCN3B (sodium voltage-gated channel beta subunit 3)
- SCN4B (sodium voltage-gated channel beta subunit 4)
- SCN5A (sodium voltage-gated channel alpha subunit 5)
- SNTA1 (syntrophin alpha 1)
- SUN2 (Sad1 and UNC84 domain containing 2)
- VIL1 (villin 1)
